Organism: Homo sapiens
Source: Enrichr library HuBMAP ASCTplusB augmented 2022
Set type: marker genes of a cell type
Resource: https://hubmapconsortium.github.io/ccf-asct-reporter/

Genes (101):
UPK3BP1, NANOGP4, ENTPD8, HMGCS2, ACOT11, RORC, SNX18P9, SLC6A13, EXOC3L4, AKR7A3, PRAP1, HNF4A, DDC, GSTA8P, UGT1A7, PPP1R1B, TCF3P1, TMEM63C, RAP2CP1, GRIN1, RBBP4P2, SMPD3, VIPR1, KCNK17, BCO1,
PRODH, CLDN2, ITPRID1, RP3-406A7.5, STRCP1, ADGRG4, PLA2G5, ZNF75BP, CFAP99, CCNL2P1, PCSK5, PPP1R26P1, C5orf67, MRPL57P3, FMO1, FYB2, MGAM2, RP11-807H22.5, EDN2, SCGN, SLC25A6P3, LDHAL6B, GPR52, HDAC1P1, KIR2DL4,
IGFALS, U51561.1, GS1-115G20.2, UPK3A, SLC51B, SLCO2B1, RP11-210K20.6, RP1-21O18.3, LINC03040, TMEM176A, RP11-950K24.2, RBP3, PKHD1L1, ATP10B, OTOP3, ERMN, ABCG8, C14orf180, RP11-203L2.3, HSPA7, RCC2P6, SELP, SFRP5, CEACAM16, CTA-331F8.1,
GLP2R, TMEM72, RP11-293A21.2, KLHL34, F11, MFRP, SERPINE3, SIGLEC1, HGD, GNGT1, ADTRP, CTD-2275D10.2, IGHM, DDO, SLC6A20, CDHR5, HK3, SIGLEC16, TYRO3P, CNGB3, GSTA1, SLC5A4, AMZ2P2, RP11-146B14.1, TRPM5,
ADORA3

Gene set: Diffuse Bipolar 1 (DB1) - Eye
